Organism: Candida albicans SC5314
Source: Gene Ontology annotations
Aspect: biological process
Evidence codes: IBA biological aspect of ancestor; IEA electronic annotation

Genes annotated directly (5):
- CAALFM_C304740CA (DNA topoisomerase 3): acts upstream of or within, IEA
- CAALFM_C305010CA (DNA helicase): acts upstream of or within, IEA
- MMS2: involved in, IBA
- RAD18 (E3 ubiquitin-protein ligase): acts upstream of or within, IEA | involved in, IBA
- UBC13: involved in, IBA

Further genes annotated to more specific terms (5):
- DPB2 (DNA polymerase epsilon noncatalytic subunit)
- POL30 (proliferating cell nuclear antigen)
- RAD32 (DNA-directed DNA polymerase eta)
- REV1
- REV3 (Rev3p)

GO term: DNA damage tolerance
A process that promotes the bypass of single-stranded DNA lesions encountered by DNA polymerases during DNA replication, thereby preventing replication fork stalling and allowing completion of DNA replication without removing the damage.
Identifier: GO:0006301
Synonyms: postreplication DNA repair; postreplication repair
Parent terms: is a DNA metabolic process; is a DNA damage response; part of DNA replication
Child terms with annotated genes: translesion synthesis (5)
